Organism: Homo sapiens
Source: Harmonizome dataset HMDB Metabolites of Enzymes
Set type: metabolite
Association: protein-metabolite associations by manual literature curation
Measurement: association by literature curation

Genes (34):
APOA1, APOA4, APOA5, APOB, APOC3, APOE, CD36, CEL, CES1, CETP, CPT1A, CPT1B, CPT2, DGAT1, DGAT2, LIPA, LIPC, LIPE, LIPF, LIPG, LPL, MGLL, MOGAT1, MOGAT2, MOGAT3,
MTTP, P4HB, PLB1, PNLIP, PNLIPRP1, PNLIPRP2, PNPLA3, PNPLA4, SLC27A1

Set: TG(22:5(4Z,7Z,10Z,13Z,16Z)/15:0/22:6(4Z,7Z,10Z,13Z,16Z,19Z))
Link: http://www.hmdb.ca/metabolites/HMDB54923
